Organism: Mus musculus
Source: miEAA, NPInter mature

microRNAs (23):
mmu-miR-101a-3p, mmu-miR-101b-3p, mmu-miR-130a-3p, mmu-miR-130b-3p, mmu-miR-130c, mmu-miR-1960, mmu-miR-196a-5p, mmu-miR-301a-3p, mmu-miR-301b-3p, mmu-miR-3099-3p, mmu-miR-31-3p, mmu-miR-34b-3p, mmu-miR-34c-3p, mmu-miR-362-3p, mmu-miR-374b-3p, mmu-miR-449a-5p, mmu-miR-449c-5p, mmu-miR-582-3p, mmu-miR-6341, mmu-miR-6389, mmu-miR-721, mmu-miR-877-3p, mmu-miR-98-5p

microRNA set: Slc25a32
